Kinase: SGK3 (serum/glucocorticoid regulated kinase family member 3)
Species: Homo sapiens
Database: KEA3, mentha library
Content: binding partners from mentha

Interacting proteins (11):
- GSK3B (glycogen synthase kinase 3 beta)
- ESR1 (estrogen receptor 1)
- HSP90AA1 (heat shock protein 90 alpha family class A member 1)
- HSP90AB1 (heat shock protein 90 alpha family class B member 1)
- CD79B (CD79b molecule)
- ICAM1 (intercellular adhesion molecule 1)
- NEDD4L (NEDD4 like E3 ubiquitin protein ligase)
- SMCO1 (single-pass membrane protein with coiled-coil domains 1)
- ITCH (itchy E3 ubiquitin protein ligase)
- APP (amyloid beta precursor protein)
- PDK1 (pyruvate dehydrogenase kinase 1)
